microRNA set: spermatid development (GO:0007286)
Species: Homo sapiens
Database: miEAA, GO Annotations indirect mature

microRNAs (456):
hsa-miR-7850-5p hsa-miR-7702 hsa-miR-26b-5p hsa-miR-302c-3p hsa-miR-146a-3p hsa-miR-658 hsa-let-7c-5p hsa-miR-6513-3p hsa-miR-6511b-5p hsa-miR-6794-3p hsa-miR-6887-3p hsa-miR-6828-5p hsa-miR-4653-5p hsa-miR-3126-3p hsa-miR-3185 hsa-miR-375-3p hsa-miR-7-5p hsa-miR-432-5p hsa-miR-4650-3p hsa-miR-1909-3p hsa-miR-96-5p hsa-miR-3689d hsa-miR-6747-3p hsa-miR-520g-3p hsa-miR-6795-3p
hsa-miR-151b hsa-miR-3150b-5p hsa-miR-140-5p hsa-miR-6785-5p hsa-miR-1228-3p hsa-miR-557 hsa-miR-6829-3p hsa-miR-4430 hsa-miR-30c-2-3p hsa-miR-384 hsa-miR-6501-5p hsa-miR-6809-3p hsa-miR-431-5p hsa-miR-3682-3p hsa-miR-212-3p hsa-miR-4443 hsa-miR-202-3p hsa-miR-545-3p hsa-miR-6801-3p hsa-miR-367-5p hsa-miR-4773 hsa-miR-6842-3p hsa-miR-6732-3p hsa-miR-5189-3p hsa-miR-3140-3p
hsa-miR-6864-3p hsa-miR-30c-5p hsa-miR-6788-5p hsa-miR-301a-5p hsa-miR-6504-3p hsa-miR-221-5p hsa-miR-371b-5p hsa-miR-3122 hsa-miR-4695-5p hsa-miR-3200-3p hsa-miR-3667-3p hsa-miR-382-5p hsa-miR-4465 hsa-miR-670-3p hsa-miR-450b-5p hsa-miR-519b-3p hsa-miR-4670-3p hsa-miR-519a-3p hsa-miR-6881-3p hsa-miR-4505 hsa-miR-6780a-5p hsa-miR-3913-3p hsa-miR-4522 hsa-miR-320a-3p hsa-miR-4499
hsa-miR-4526 hsa-miR-6761-5p hsa-miR-125b-5p hsa-miR-335-5p hsa-miR-1976 hsa-miR-130b-5p hsa-miR-301a-3p hsa-let-7d-5p hsa-miR-1304-5p hsa-miR-4303 hsa-miR-4286 hsa-miR-4762-3p hsa-miR-219a-1-3p hsa-miR-6833-3p hsa-miR-32-5p hsa-miR-6889-3p hsa-miR-500a-5p hsa-miR-27b-3p hsa-miR-891a-3p hsa-let-7e-5p hsa-miR-593-5p hsa-miR-1297 hsa-miR-4645-5p hsa-miR-519e-5p hsa-miR-6778-3p
hsa-miR-302c-5p hsa-miR-345-5p hsa-miR-3613-3p hsa-miR-5707 hsa-miR-106a-3p hsa-miR-6715b-5p hsa-miR-3666 hsa-miR-6750-3p hsa-miR-4276 hsa-miR-6734-3p hsa-miR-7114-5p hsa-miR-454-3p hsa-miR-6769a-3p hsa-miR-5690 hsa-miR-7977 hsa-miR-607 hsa-miR-4776-3p hsa-miR-507 hsa-miR-19b-1-5p hsa-miR-342-3p hsa-miR-4469 hsa-miR-6506-5p hsa-miR-1245a hsa-miR-3671 hsa-let-7f-5p
hsa-miR-4691-3p hsa-miR-4279 hsa-miR-6086 hsa-miR-211-5p hsa-miR-544a hsa-miR-8073 hsa-miR-30b-3p hsa-miR-4761-5p hsa-miR-1-3p hsa-miR-519c-3p hsa-miR-6891-3p hsa-miR-302d-5p hsa-miR-5691 hsa-miR-1301-3p hsa-miR-4502 hsa-miR-27a-3p hsa-miR-20a-3p hsa-miR-551b-5p hsa-miR-489-3p hsa-miR-3157-5p hsa-miR-3150a-5p hsa-miR-505-3p hsa-miR-182-3p hsa-miR-1468-3p hsa-miR-4724-3p
hsa-miR-6832-3p hsa-miR-744-3p hsa-miR-6848-3p hsa-miR-939-5p hsa-miR-6784-5p hsa-miR-142-3p hsa-miR-3686 hsa-miR-499b-5p hsa-miR-616-5p hsa-miR-181b-5p hsa-let-7g-5p hsa-miR-6505-5p hsa-miR-6779-5p hsa-miR-448 hsa-miR-3655 hsa-miR-571 hsa-miR-671-5p hsa-let-7i-5p hsa-miR-5698 hsa-miR-4778-5p hsa-miR-6843-3p hsa-miR-20a-5p hsa-miR-455-3p hsa-miR-122-5p hsa-miR-1303
hsa-miR-4728-5p hsa-miR-6754-3p hsa-miR-372-5p hsa-miR-6821-3p hsa-miR-4768-5p hsa-miR-532-5p hsa-miR-3660 hsa-miR-6072 hsa-miR-6883-5p hsa-miR-6730-3p hsa-miR-6831-5p hsa-miR-371a-5p hsa-miR-6810-3p hsa-miR-573 hsa-miR-561-3p hsa-miR-520e-3p hsa-miR-421 hsa-miR-3672 hsa-miR-337-3p hsa-miR-4699-3p hsa-miR-1470 hsa-miR-3646 hsa-miR-484 hsa-miR-1267 hsa-miR-3130-3p
hsa-miR-3161 hsa-miR-498-5p hsa-miR-3927-3p hsa-miR-3692-3p hsa-miR-656-5p hsa-miR-5693 hsa-miR-1264 hsa-miR-6079 hsa-miR-520h hsa-miR-3192-3p hsa-miR-4639-3p hsa-miR-4262 hsa-miR-766-3p hsa-let-7g-3p hsa-miR-5787 hsa-miR-6807-5p hsa-miR-8055 hsa-miR-7151-3p hsa-miR-141-3p hsa-miR-302d-3p hsa-miR-4294 hsa-miR-6780a-3p hsa-miR-4802-5p hsa-miR-34a-5p hsa-miR-218-5p
hsa-miR-6765-5p hsa-miR-208a-5p hsa-miR-4427 hsa-miR-548g-5p hsa-miR-150-5p hsa-miR-4269 hsa-miR-19a-3p hsa-miR-645 hsa-miR-6825-5p hsa-let-7b-5p hsa-miR-548f-5p hsa-miR-217-5p hsa-miR-548c-3p hsa-miR-3064-5p hsa-miR-3973 hsa-miR-3662 hsa-miR-1224-3p hsa-miR-613 hsa-miR-764 hsa-miR-504-3p hsa-let-7a-2-3p hsa-miR-1298-5p hsa-miR-127-5p hsa-miR-6504-5p hsa-miR-3663-5p
hsa-miR-1282 hsa-miR-323a-3p hsa-miR-6737-3p hsa-miR-376c-3p hsa-miR-4795-5p hsa-miR-19b-2-5p hsa-miR-302a-3p hsa-miR-24-3p hsa-miR-149-5p hsa-miR-2681-5p hsa-miR-129-5p hsa-miR-4463 hsa-miR-3194-3p hsa-miR-4252 hsa-miR-6499-3p hsa-miR-3680-3p hsa-miR-92b-3p hsa-miR-611 hsa-miR-5089-5p hsa-miR-18a-3p hsa-miR-302b-3p hsa-miR-6722-3p hsa-miR-7106-5p hsa-miR-4690-5p hsa-miR-377-3p
hsa-miR-181d-5p hsa-miR-3652 hsa-miR-548x-5p hsa-miR-222-3p hsa-miR-1288-5p hsa-miR-25-5p hsa-miR-887-5p hsa-miR-19b-3p hsa-miR-373-5p hsa-miR-619-5p hsa-miR-543 hsa-miR-944 hsa-miR-520d-3p hsa-miR-6805-3p hsa-miR-3921 hsa-miR-3143 hsa-miR-379-3p hsa-miR-3135b hsa-miR-6777-3p hsa-miR-7113-3p hsa-miR-16-5p hsa-miR-6814-5p hsa-miR-221-3p hsa-miR-3664-5p hsa-miR-520c-3p
hsa-miR-383-5p hsa-miR-130b-3p hsa-miR-7111-3p hsa-miR-5047 hsa-miR-548e-5p hsa-miR-204-5p hsa-miR-4500 hsa-miR-513a-5p hsa-miR-3689c hsa-miR-412-3p hsa-miR-3913-5p hsa-miR-4494 hsa-miR-4704-3p hsa-miR-6885-3p hsa-miR-1205 hsa-miR-4742-3p hsa-miR-3160-5p hsa-miR-3197 hsa-miR-519d-3p hsa-miR-4778-3p hsa-miR-206 hsa-miR-8079 hsa-miR-181c-5p hsa-miR-106b-5p hsa-miR-194-5p
hsa-miR-374c-3p hsa-miR-8062 hsa-miR-640 hsa-miR-132-3p hsa-miR-6131 hsa-miR-17-5p hsa-miR-4282 hsa-miR-128-3p hsa-miR-501-5p hsa-miR-660-3p hsa-miR-4794 hsa-miR-3680-5p hsa-miR-208b-5p hsa-miR-6719-3p hsa-miR-1273h-5p hsa-miR-4423-5p hsa-miR-6090 hsa-miR-93-5p hsa-miR-520a-3p hsa-miR-26a-5p hsa-miR-302e hsa-miR-629-3p hsa-miR-144-3p hsa-miR-646 hsa-miR-224-3p
hsa-miR-877-3p hsa-miR-3119 hsa-miR-377-5p hsa-miR-6807-3p hsa-miR-202-5p hsa-miR-6165 hsa-miR-302b-5p hsa-miR-513b-5p hsa-miR-6729-3p hsa-miR-3934-5p hsa-miR-6513-5p hsa-miR-6851-5p hsa-miR-3131 hsa-miR-103a-3p hsa-miR-3689a-3p hsa-miR-6833-5p hsa-miR-664a-5p hsa-miR-6727-3p hsa-miR-6510-5p hsa-miR-3689b-3p hsa-miR-149-3p hsa-miR-3616-5p hsa-miR-153-3p hsa-miR-130a-3p hsa-miR-301b-3p
hsa-miR-5187-3p hsa-miR-6837-3p hsa-miR-6790-3p hsa-miR-6516-5p hsa-miR-8081 hsa-miR-3917 hsa-miR-522-3p hsa-miR-500b-3p hsa-miR-136-5p hsa-miR-107 hsa-miR-30c-1-3p hsa-miR-383-3p hsa-miR-4714-5p hsa-miR-301b-5p hsa-miR-4667-3p hsa-miR-4668-3p hsa-miR-6890-3p hsa-miR-192-3p hsa-miR-4480 hsa-miR-4673 hsa-miR-1304-3p hsa-miR-548aw hsa-miR-6791-3p hsa-miR-6879-3p hsa-miR-5008-3p
hsa-let-7a-5p hsa-miR-548aj-5p hsa-miR-4684-5p hsa-miR-3190-3p hsa-miR-148b-3p hsa-miR-6811-5p hsa-miR-4287 hsa-miR-7157-3p hsa-miR-92a-3p hsa-miR-6813-3p hsa-miR-378a-5p hsa-miR-98-5p hsa-miR-151a-3p hsa-miR-7156-3p hsa-miR-4694-3p hsa-miR-124-3p hsa-miR-140-3p hsa-miR-101-3p hsa-miR-19a-5p hsa-miR-3191-5p hsa-miR-125a-3p hsa-miR-411-3p hsa-miR-1287-3p hsa-miR-4711-5p hsa-miR-515-5p
hsa-miR-4251 hsa-miR-1305 hsa-miR-4685-3p hsa-miR-6799-5p hsa-miR-1343-5p hsa-miR-4722-3p hsa-miR-6077 hsa-miR-450a-1-3p hsa-miR-372-3p hsa-miR-151a-5p hsa-miR-148a-3p hsa-miR-6867-3p hsa-miR-520b-3p hsa-miR-4329 hsa-miR-181a-5p hsa-miR-6826-3p hsa-miR-152-3p hsa-miR-3685 hsa-miR-4635 hsa-miR-20b-5p hsa-miR-373-3p hsa-miR-4295 hsa-miR-4753-3p hsa-miR-4680-3p hsa-miR-30a-5p
hsa-miR-4458 hsa-miR-627-3p hsa-miR-3124-3p hsa-miR-5009-3p hsa-miR-589-3p hsa-miR-143-5p
